Organism: Homo sapiens
Source: Harmonizome dataset GO Cellular Component Annotations 2025
Set type: cellular component
Association: gene-cellular component associations from curated gene annotations
Measurement: association by literature curation

Genes (393):
WASHC1, CLTC, SNX12, SLC48A1, INSR, ATP6V0D2, SPPL2B, RBSN, CMTM6, DAGLA, TFRC, MTMR4, MYD88, MICAL1, NPC1, VPS16, LAMTOR1, AP2A1, CYB561A3, TPCN1, SNX3, AP2A2, ATG9B, BAIAP3, SCAMP2,
ABHD6, HLA-DQB2, NCF4, RAB35, CX3CR1, ATP11B, NDUFA2, RET, ADRB2, ARHGAP26, EPHA4, UBC, HLA-DMB, WASHC3, RAB23, ATP6V0E2, GGA3, EHD4, TASL, MON2, TAB2, IGF2R, ATP6V0A4, ATP6V0A1, HLA-DRB1,
FZD7, VPS37C, ATP6V0D1, CLCN5, MREG, VPS33A, MYO1B, RAP2B, KCNK6, ABCG4, RAB8A, RAB7B, HLA-G, WDR83, CLCN6, EHD2, SCAMP5, RHOBTB2, ATP6V0E1, VPS25, LAMTOR4, SLC36A2, EHD3, MVB12B, TMEM163,
TLR9, HLA-B, ITGB1, VPS33B, DKK1, PACSIN2, ANKFY1, SLC9A9, STARD3NL, ABCB6, WASHC2A, CD207, ATP9A, SPHK1, TMED7-TICAM2, ATG9A, CHMP6, RHOD, TMEM63A, RAB4B, FIG4, OSBPL6, UBA52, ATP13A2, GRIA1,
KIR2DL4, CD63, ABHD17B, PIKFYVE, TMEM184A, VAMP3, SLC9A3, TRAF3, IRF7, ERBB2, BOK, HLA-DMA, TMEM63B, B2M, VPS39, ARL8B, CD8B, ARF6, WNT3A, ATP6V1D, VAC14, SLC11A1, SNX10, ZFYVE28, HLA-F,
RUFY1, TOM1, LAPTM4B, LRP6, HLA-DRB4, HLA-DRB5, PIP4P2, LAMTOR2, ARHGAP1, AP2S1, APOB, ANTXR2, CLIP3, ABHD17A, OCA2, SLC31A2, SCAMP4, SPAAR, SNX4, LLGL1, WLS, RNASEK, BACE1, IRAK4, RAP2C,
PIP5K1C, SCARB2, HLA-DOB, DNAJC13, EPHB1, REP15, NDRG1, TRAF6, RNF144A, ATP6AP1, HLA-A, VTI1B, KIF13A, APH1B, TICAM1, VPS37A, SLC5A7, RAB10, SLC39A14, RAB5C, FLT3, HLA-DRA, WASHC4, GOSR2, SORT1,
PSENEN, OPTN, PLEKHF1, SYNDIG1, ATP10B, SLA2, ANTXR1, TYRP1, WASHC2C, VPS41, CTSD, ANXA1, SNF8, SCAMP1, SNX1, EHD1, APPL2, RAB15, ZFYVE9, ANXA6, VPS37B, HLA-DQA2, TAB1, UBXN6, TMEM108,
CLCN4, SLC29A3, MFSD8, AP2B1, TBC1D5, LAMP2, APP, LAMP3, ABCB11, TMEM165, TCIRG1, ATP6V0C, SORL1, PLEKHM2, ATP6AP2, LDLRAD4, NOTCH1, MAP3K7, SLC15A4, VPS35, ATP13A4, HLA-C, VPS45, WDR91, LAMTOR5,
LDLR, EGFR, RFFL, VPS37D, ATP6V0B, ATP6V1F, ACAP2, RIPK1, RNF13, FCMR, EEA1, RHOB, RABEP1, MARCHF8, VPS28, FCGR1A, STEAP3, RABGEF1, TLR3, STARD3, VPS18, SLC30A10, LAMP5, ZFYVE27, WDR44,
KREMEN2, SLC9A5, GGA1, RAB8B, RAB5B, RNF167, VAMP8, ATG16L1, SNX16, HLA-DPA1, VPS13A, SLC35D3, IFITM2, PI4K2B, ANXA8L1, ABCA2, DNAJC5, LAPTM4A, ATP7A, RAB4A, SCAMP3, CDC50A, FFAR4, PLA2G4E, RAB11A,
ANXA2, CLCN3, DOP1B, RAB21, RHOBTB1, WIPI1, TMBIM1, RNASE1, APH1A, ECE1, IRAK1, UBA1, VPS26A, RAB7A, RAB12, TLR7, MICALL1, RAP1A, PLA2G4B, CHMP1B, PCSK9, MRC1, RAP2A, PMEPA1, DCSTAMP,
TMEM175, OR51E2, PDIA3, PLD3, HLA-DQA1, VTI1A, UBB, RAB11FIP4, ATP6V1A, ATP6V1H, RAB43, SNX6, SLC31A1, NTRK1, STEAP4, KCNH1, ATP6V0A2, LY96, SLC11A2, TPCN2, ATP13A5, WDR81, AP3D1, TBC1D3I, SLC9A7,
TLR8, IFITM3, TF, CORO1C, FZD5, TLR4, CAV1, TMEM9B, RHOU, CD68, RAB14, SNX17, MARCHF1, VPS36, CLTA, CLN3, TSG101, CD274, SNX20, GGA2, RAB31, MVB12A, SLC30A2, VAMP7, ENTREP1,
VPS11, SNX2, WASHC5, HLA-DOA, ABHD17C, SLC30A4, HLA-E, NSG1, APPL1, RPS27A, CFTR, ATP13A3, PIP4P1, SNX18, LZTR1, ZFYVE16, LAMTOR3, INPP5F, VPS4B, ARHGAP10, VPS4A, NCSTN, RMC1, AP2M1, SLC39A4,
RAB17, MCOLN1, RAB5A, SLC26A9, SLC15A3, SNX21, HFE, ZDHHC11, UBAP1, RAB11FIP3, LAMP1, PNKD, TAB3, HLA-DRB3, NEU3, PI4K2A, IRAK2, SNX8

Set: endosome membrane
The lipid bilayer surrounding an endosome. (Gene Ontology, GO_0010008)
Link: http://amigo.geneontology.org/amigo/term/GO:0010008
